# KURY-ISIDOR SYNDROME

Organism: Rattus norvegicus
Source: Rat Genome Database disease ontology annotations
Evidence codes: ISO sequence orthology

This disease is characterized mainly by mild global developmental delay apparent from infancy or early childhood with walking delayed by a few years and speech delay. Most patients have behavioral problems, including autism.

Genes annotated directly (1):
- Bap1 (BRCA1 associated deubiquitinase 1): ISO from OMIM; ISO from ClinVar PMID:21874000

Identifier: DOID:9004799
Synonyms: KURIS
Parent terms: is a Developmental Disabilities
